Organism: Homo sapiens
Source: Harmonizome dataset JASPAR Predicted Human Transcription Factor Targets 2025
Set type: transcription factor
Association: target gene-transcription factor associations predicted using known transcription factor binding site motifs
Measurement: association by computational motif search

Genes (235):
RASL12, KBTBD13, H4C15, IL3RA, SLC39A13-AS1, ACSL5, ATXN3L, IFIT1B, BUB1B-PAK6, SAP18, OR5D3, KANK1, OR13C2, SLCO1B3, CORO7-PAM16, CXCL6, MINAR2, HYAL4, CDH9, IRGM, IL16, FIRRM, MYL2, NT5C1B-RDH14, SLC9A7,
SRFBP1, FDFT1, ZNF268, CCL4L2, CCL4, CMTM7, CYP3A7-CYP3A51P, TMEM140, MRPL37, TRIM51G, CXCL9, TESPA1, MYF6, CD101, ZNF35, POLA1, A4GALT, OR9G4, CCDC18, HSD11B1, GRINA, DSPP, PGCKA1, SLAMF1, SULT1B1,
OR4N4, OR4N4C, MPG, LSM6, MYCBP2, NKD2, PAFAH1B2, GTPBP8, OR5W2, SYT16, ERC1, RAD52, VXN, OR52A1, GBP2, EHBP1, TMPRSS5, OR4M2B, MGAT4C, CPNE4, RHOA, ZNF585B, OR51F1, ZNF383, FBLN7,
PAGE4, RNASE2, FMOD, PDLIM5, KRTAP6-3, MACC1, TAS2R13, USP50, AADAC, PRAMEF2, PRAMEF1, PCDHGA10, RECQL, GARIN1B, IL22, WDR45, FAM217A, DDX43, CNBD1, PLCH2, DDX60L, CNKSR2, SMIM9, EBI3, ZNF536,
UBE4A, GMNC, DDX11, ZNF260, TRAK2, FRMPD4, BRD8, TAB3, PPP1R21, OR14J1, BCAT1, OR8J2, LYPLAL1, CRYAB, ATL2, INIP, EYA4, ZNF485, RHD, MBOAT4, SPACA3, NOPCHAP1, TP53I3, RNLS, SH3GL2,
NDUFB5, MRPL47, SPINK7, DYTN, GARIN1A, B4GALT3, ZNF530, CARD16, PEX39, ABHD12B, FGF12, NDUFA12, CLDN18, CEACAM20, IGSF9, SLC17A8, EGFL6, ZNF786, PRDX5, JPT1, GPT2, SLC22A9, SUN3, KIR2DL3, KIR3DL2,
CHIA, VCY1B, ZSCAN25, GLYAT, NRGN, DUSP21, AHR, ID1, FBXO38, LRRC31, SERPINA9, CAPN14, ACAD9, EHD3, TMEM33, UBXN10, SMAD1, OR5AS1, TGFBR1, STK17B, CCDC39, TRIM6-TRIM34, SLC13A3, MLLT10, NAALADL1,
MUC15, ZNF479, TAS2R41, LAMTOR1, OR10J5, CTSH, SC5D, OR2T3, REELD1, SLC38A9, TMEM198, NPFFR2, SEMA3A, EHHADH, OR2D3, HIGD2A, NOP16, CRNN, SLC44A5, NUGGC, DEFB115, TBC1D3I, RTCA, KANSL1, TAS2R16,
UQCRC2, CHMP7, PPARGC1A, DYNLT2, ERMARD, PANX1, MEF2C, VCX3B, MPZL2, FAM131A, STRIP1, OR4C16, LDB2, PCDHB2, SLC52A1, KIRREL3, IGHMBP2, MELK, MRPL21, ITGB4, TOMM70, LNP1, ABCB1, ETV6, ENTHD1,
FOXP3, LCE2D, GNPTAB, USH2A, NLRP2, NSUN3, RGPD1, SLCO1B1, PCDH15, TMEM64

Gene list: DMRT3
Link: https://ncbi.nlm.nih.gov/gene/58524
